osmotic stress resistance: decreased (caesium chloride)
Saccharomyces cerevisiae S288C, Saccharomyces Genome Database phenotype annotations

Parent terms: is a osmotic stress resistance: decreased

Genes whose perturbation gives this phenotype (3):
- YAF9 (YEATS domain-containing protein YAF9): null, classical genetics PMID:19220477
- SLT2 (mitogen-activated serine/threonine-protein kinase SLT2): null, classical genetics, suppressed by the addition of 1M sorbitol, a neutral osmolyte PMID:19220477
- BCK1 (mitogen-activated protein kinase kinase kinase BCK1): null, classical genetics, suppressed by the addition of 1M sorbitol, a neutral osmolyte PMID:19220477
